BMP2
Homo sapiens, miEAA, miRTarBase mature

microRNAs (37):
hsa-miR-6737-5p, hsa-miR-190a-3p, hsa-miR-4799-5p, hsa-miR-450a-1-3p, hsa-miR-106a-5p, hsa-miR-6733-5p, hsa-miR-93-5p, hsa-miR-6819-5p, hsa-miR-26b-5p, hsa-miR-20b-5p, hsa-miR-6766-5p, hsa-miR-342-5p, hsa-miR-3153, hsa-miR-576-5p, hsa-miR-20a-5p, hsa-miR-4651, hsa-miR-6756-5p, hsa-miR-548ah-5p, hsa-miR-7155-5p, hsa-miR-4263, hsa-miR-17-5p, hsa-miR-106b-3p, hsa-miR-5011-5p, hsa-miR-4664-5p, hsa-miR-505-3p,
hsa-miR-3924, hsa-miR-6812-5p, hsa-miR-6739-5p, hsa-miR-106b-5p, hsa-miR-526b-3p, hsa-miR-3609, hsa-miR-1277-5p, hsa-miR-608, hsa-miR-6747-5p, hsa-miR-335-5p, hsa-miR-519d-3p, hsa-miR-4463
